Organism: Arabidopsis thaliana
Source: AGRIS AtRegNet (part 1 of 3)

DAP-seq targets, PMID 27203113 (7171):
AT2G39430, PRA7, MUB1, AT4G29240, SCD1, AT4G24025, AT4G09880, AT1G49580, AT4G05590, LYK5, ACA6, AT1G29380, AT3G32030, SOUL-1, AT2G28690, AT1G68420, ORP3B, AT5G06270, PGLP2, AT1G08170, AT1G35060, AT1G11360, AT5G26600, RAV2, LYK3,
AT3G52460, BBX12, AT3G42900, HDA7, U2.3, CM1, AT5G12323, TUA3, NFC5, ATLP-1, AT1G26916, ATSAC1B, AHL20, DECOY, AT1G53050, AT2G43620, AT4G25090, MEE15, sks5, AT4G09850, AT1G21010, AT1G55750, AT3G49140, AT1G60150, AT4G07940,
NAC062, ATSIK, AT4G21895, RGF7, AT2G23450, AT2G28130, AT1G70949, AT3G25600, AT3G24670, AT3G57000, AT4G01110, FIB4, AT2G14846, CIPK2, AT4G16230, AT5G25550, AT1G35880, AT2G05110, IAA30, AT3G05675, AT2G04310, ACA4, AT1G65110, LSH2, AT5G56075,
AT5G41320, IDD4, LpxK, FDM3, AT3G33555, AT1G34047, TT7, DNMT2, AT4G20115, CCD8, AT2G29590, AT2G19460, RIE1, ERCC1, WNK10, AT3G60680, AT5G04320, AT2G42020, AT2G19780, AT2G40004, AT3G09980, AT1G32890, AT5G58930, AT1G29000, AT3G46350,
EMB25, AT3G30415, AT4G08264, AT1G74730, ARF11, ABCB25, AT4G10160, AT1G34315, RR19, AT5G07640, AT4G21903, AT3G22421, HUA2, EHD1, AT4G13190, BEE1, PUCHI, AT4G37480, AT5G28500, PHO1;H1, EXO70C2, AT2G46670, PRE5, ftsh3, AT5G54585,
AT1G31875, AT4G36180, AT4G20830, AT2G33255, AT1G48040, VGDH1, AT3G03130, CHR4, AT3G14452, CAD9, MYB31, AT3G24850, SUT2, AT3G17290, BBM, LPAT4, AT4G20040, LOG1, AT1G33780, AT2G36724, AT1G35510, scpl31, PROPEP3, NRT2.3, GAE1,
CYP710A3, AT3G45070, AT2G07270, AT3G25715, LAC11, AT3G05170, UMAMIT1, AT3G23600, GTR1, TFL1, HB-8, RGL2, AT5G37480, J2, CST, MTHFR2, NAC046, AT2G20330, AT3G06640, UNE7, GPAT3, CPK15, AT4G11940, AT1G36320, GTL1,
AT1G03070, AT4G16360, PP2CA, AT3G03030, AT5G63145, AT5G18610, AT1G54860, AT5G22310, AT3G23460, EIN4, AT2G31985, AT3G60670, AT4G11730, AT4G38080, AT2G29770, TET5, AT3G50340, AT1G30300, AT3G59740, ALF4, AT2G40110, AT1G78865, MYB53, AT4G23205, AT5G42591,
AT4G23820, AT3G09085, AT5G60710, FMO, AT1G55090, AT4G08780, AT1G01990, AT5G18420, AT4G12000, AT5G41380, AT1G44000, GPAT4, ATKRS-1, AT4G24700, AT3G42950, AT1G27100, AT4G21580, PLC9, AT1G49180, AT5G46877, AT1G55260, MGT9, AT4G08151, AT2G35200, AT1G51300,
IP5PI, NRT1.5, AT5G18130, CDT1B, ALMT12, SVL1, PPOX, AT3G57970, AT2G17740, AT3G32930, AHA10, AT4G14342, RAC3, AT3G59020, AT5G37490, AT4G21445, AT1G58235, AT1G75770, AT2G13990, AT5G43530, AT1G33110, TRM9, AT3G29774, AT5G09800, AT1G03700,
CNX3, AT5G04690, CRK29, MSR1, EMS1, AT3G21000, AT3G59780, GSL09, AT3G32240, MIR164b, STP2, CYP82C2, AT4G18940, AT2G03740, RR3, AT1G66290, AT2G04680, AT4G06701, AT3G31312, AT3G61770, PHV, CNGC9, ENODL14, AT1G57620, AT3G22540,
AT3G18350, VIIIA, AT5G55180, HSL2, HMG, AT5G16640, AT5G14470, AT3G31970, LSM3A, AT2G47120, AGL97, PMT1, AT5G23390, AT5G03420, AT5G61280, AT1G63100, AT4G15520, AT5G49040, NF-YB2, AT5G62140, PAD4, AT5G12980, AT1G01073, NAC074, AT2G23300,
AT3G17800, AT5G65340, CDA1, AT1G69090, WOX8, AT4G10955, AT1G28760, AT5G21110, AT3G50180, UKL2, AT5G66440, AT3G58760, AT5G45960, AT1G77960, ACO2, SIGE, AT1G63560, AT1G21510, CER1, AT4G23120, AT1G48330, AT1G05210, AT1G42460, AT1G20540, AT2G15128,
SK41, AT2G01250, AT1G17640, MYB23, WRKY66, CMT2, AT1G18745, AT5G52420, HB17, ARGAH2, QQT2, BAG5, ARIA, AT3G16530, AT1G75000, ORTHL, AT5G04060, CHR38, BSL2, AT2G28440, AT3G22415, AT3G59845, AT1G16000, AT3G17410, RLP5,
AT1G53950, GPT2, AT3G53960, NFU4, SPL12, AT2G16750, AT2G44710, AT2G14245, AT3G57780, AT3G26730, SHOT1, AT5G26070, AT4G21660, GEA6, XT2, AT2G11030, AT1G11850, AT5G04830, AT4G30350, AT1G76590, LRP1, PEN2, GalAK, AT3G44093, XTH1,
AT1G51380, AT5G54780, BCAT3, AT1G28680, GulLO2, AT5G51570, AT3G24210, AT1G19230, AT3G22810, MPK20, AT3G26440, CYP81D6, AT2G16955, AT1G27040, HKL3, ERF5, EID1, VHA-A1, AT3G22000, AT4G06627, AT3G46370, AGL103, ERF38, AT5G22080, AGD8,
AT5G58000, AT5G49120, ACR8, AT3G22057, WLIM1, DOT5, DNF, AT1G16550, RLP15, SRS3, AT5G30495, AT2G27660, AT2G35615, AT5G22670, ACA.l, CIPK13, P5CS1, RAP74, EXPA9, AT5G06040, AT3G47040, PERK5, AT2G37650, AT5G45410, AT5G16340,
AT1G52420, AT2G25350, AT3G45638, AT2G02050, AT2G03860, MBD02, AT5G57010, AT2G37930, TPS2, DELTA-TIP, Z-ISO, AT4G22666, DGK7, ABCG21, AT1G36530, CEF, AT4G39420, AT3G60200, AT3G11320, AT3G16750, RBP47C, AT3G21900, TTL3, AT2G05755, AIG2,
AMT2, PRMT6, AT5G36920, AT3G14430, YUC4, AT2G43340, DREB2C, UGP2, AT3G22260, AT2G38330, AT2G10990, RFO1, AT1G10490, CYP83A1, NodGS, AT2G37900, AT2G11350, KAT2, SK32, UGT84A4, AT4G23720, AT5G67390, AT1G62914, AT2G27630, MEE48,
NQR, CYP709B3, TAP46, AT1G51750, AT5G60760, GlcNAc1pUT1, AT2G25697, AT3G03670, AT1G74060, AT5G03230, AT5G14330, AT3G17845, AT5G01390, SCAMP2, AT4G28460, PMH1, AT5G44330, AT4G10507, SWEET1, AT3G49190, AT5G23870, AT4G34412, AT3G19020, AT3G49910, ATBFRUCT1,
ICK3, HA1, MIR395f, LHCB4.1, NAC077, CHX17, AT5G66420, CBSX6, ZKT, AT1G01250, AT1G60070, AT1G79245, ATMDAR2, UCP5, BHLH101, EIF4G, PDV1, TFIIS, AT1G65481, AT5G26670, AT1G78030, MYB104, ERD7, AT1G18265, EMB2001,
scpl29, AT2G21237, AT2G33250, ECA3, AT5G56200, AT4G19452, AT1G14686, UVR3, ZPR1, AT5G09876, AT2G17036, AT1G66690, AT1G56675, AT1G77855, AT2G16005, RABA5E, RD21A, AT1G55290, AT4G05160, MYB52, AT3G22920, LCR12, AT4G03010, RALFL29, TOC64-III,
AT4G33660, ARLA1A, AT3G45620, AT4G22650, MYB1, SRD2, AT3G18362, AT4G38690, PnsB1, AT1G18950, AT5G28200, CYP78A5, GLU1, PnsL3, AT4G13550, AT3G49790, AT3G62040, AT5G41835, MIR834, AT1G58248, AT1G11380, AT4G22940, CHX20, AT1G70810, cICDH,
AT1G03200, AT1G73240, AT4G26980, AT1G72780, WRKY61, MIR418, HA9, AT2G02430, AGO10, ERD4, EDS16, AT4G12950, AT1G31990, AZG2, AT1G19650, ARF21, AT5G16200, VGDH2, AT1G22420, AT1G60010, CWINV2, DAF1, AT4G32700, AT1G11160, AT4G10895,
CYP71A18, CPNIFS, AT5G57070, GRF4, AT2G31790, BZIP25, AT5G17090, AT4G29920, PAP5, AT1G06320, AT3G30733, AT1G04480, AT3G15680, AT2G24110, ABO3, AT5G55856, AT1G69760, AT5G12120, AT1G28920, AT2G25605, RTV1, AT3G15860, AT5G38275, DIM1A, AT5G57770,
AT1G65870, AT5G13140, ZAC, AT5G07650, LCR14, BETA-OHASE 1, AT1G28600, AAE5, PP2-A7, ORP1B, EHB1, AT5G08400, AT5G49900, AT1G44080, MYB6, AT1G65541, APRR4, SCAR4, CCT2, NET2B, GATA3, PPCK2, AT4G28330, FAD6, PMT2,
DEG13, AT4G29110, AT4G08460, AT3G51670, AT1G10300, KAC1, AGL31, AT5G12270, BGLU32, HAM2, GATL2, PPa1, LPP4, AT3G43880, PDH-E1 BETA, AT1G55546, GLX2-5, ILP1, CYCB1;4, AT2G44530, CYP705A1, AT5G28470, GR-RBP1, HSP21, AT1G58245,
AT2G30032, UBC23, AT2G01480, AT3G43420, HSFA7A, AT4G25620, AT5G60978, AT2G14870, AT5G57535, WRKY13, AT1G80380, AT5G26114, AT5G62340, iqd15, AT4G14240, AT2G28200, AT2G04047, AT5G46040, 3BETAHSD/D1, AT2G16870, RHA3B, AT5G24370, AT1G23300, KT2/3, J20,
AT4G13960, AT5G40500, RBL5, AT1G44940, AT3G61723, DRS1, AT5G08480, AT5G09760, AT5G45650, SWEET6, AT3G30170, CYP735A2, CLE5, AT2G30430, AT1G75880, AT5G54820, EDF3, SAP, PSK3, AT3G24230, AT5G66790, AT2G37555, DFD, AT4G01975, AT5G41761,
NAC080, CYP71A28, ACP2, AT2G05082, AT1G77250, BBD1, AT1G19840, MDAR1, AT1G73340, AT3G66654, AT2G40620, AT1G70590, ABCG18, HVA22K, CINV1, HLS1, SEX4, AT3G55550, AT2G46690, AT4G26830, EXPA1, NF-YC7, LAC17, AT2G44920, AT4G10480,
AT4G31130, AT5G19120, AT5G44770, MKK2, AT1G80290, G4, ABCB29, TMKL1, HSFC1, AT1G65210, AT5G35180, MEMB11, AT3G16970, AT3G04220, AT3G21920, AT1G36942, RABA3, EMB2786, ROPGAP3, AT3G50430, PUB43, MYB84, AT1G78780, MIR156c, AT5G18755,
AT5G37790, AT1G64290, AT4G14190, CHX26, COBL5, AT5G06570, AT4G29440, LHCA4, RPL34, GT18, AT1G71828, FIB, AT4G14149, AT3G18950, AT3G22620, AT3G49051, AT5G10990, AT2G05220, FLA2, AT1G28850, MRN1, AGL94, AT4G30900, AT3G27200, AT1G24405,
RPS11-BETA, AT1G33811, FLA3, AT1G69860, ARA4, AT1G29520, AT1G33510, AT4G12500, MEE44, BRC1, NSI, RPL18AA, AT3G50250, AT1G78020, AOX1B, THY-1, AT2G42140, RL3, AT1G53600, GRXS13, PUM18, AT3G45243, CSY2, WAK3, AT2G11400,
WOX12, AT3G44970, TBL2, PBS3, AT2G27680, AT5G41494, AGG3, ADG1, GL2, CYP81K2, TPS14, AT3G46880, AT5G42670, HY5, PHS2, WNK4, AT4G20730, AT4G05475, DDB1A, AT3G12830, PTR2, AT3G14431, AT3G43833, CYCP4;1, AT5G20950,
AT4G34090, AT2G38255, AT5G40150, AT3G47270, GA2OX4, HB16, AT2G13142, GLOX1, AT2G41410, AT1G44191, EXT4, AGL72, AT5G57910, AT1G05780, AT5G13610, AT5G63820, ZIP11, FT, AT3G55710, CIPK1, CYCB2;3, ENODL13, AT1G56290, SERAT1;1, AT1G54290,
AT2G42550, AT3G06170, RPS15AD, AT3G24542, AT1G02136, AT3G56520, AT3G30834, AT4G04760, AT4G28060, LQY1, SP1L5, AT1G26773, AT5G04170, AT5G53780, AT3G49050, AT2G28920, AT2G44250, G-TMT, FKD1, AT5G53490, FLS2, AT3G04300, RECA2, AT3G60760, EER4,
AT1G26921, AT4G13710, XF1, AT2G32487, AT2G14080, AT1G29090, AT5G19090, AT3G12900, AT3G22250, AT4G29890, AT2G37700, ECHIA, AT1G03280, AT3G15720, AT3G27350, KAPP, AT2G16760, AT4G20250, AT5G56410, LrgB, AGT3, TAP38, KNAT3, AT4G18340, AT2G18310,
RFR1, AT4G28000, AT4G06598, PAA2, AT1G49590, SUVR4, MEE21, SIP3, AT2G46380, AT3G29265, AT4G05220, AT5G22550, LBD42, VHA-A, AT1G78010, CSY3, AT5G42950, WRR4, AT1G64295, AT2G35030, AT2G30930, ERF14, TAAC, CDS5, MTHFR1,
AT3G56270, UGD1, AT5G54880, AT1G24560, AT1G43145, ATL43, AT5G54090, CSY1, AT1G72416, AT3G27270, AT3G05100, AT3G21338, AT3G26820, CHX9, AT1G61240, AT1G58050, ILL5, AT3G60150, AT5G66740, PRMT1A, PRP4, AT1G33670, AT5G24610, AT1G52630, AT4G08570,
PHT1;1, AT5G35341, AT5G35660, TUA6, MYB39, SPCH, MYB68, AT5G37360, PERK4, AT3G18215, MSL10, AT1G74840, AT2G18162, CHX15, AT1G76600, AT5G28900, CNX2, AT5G38378, AT4G14200, AT3G57120, AT2G30020, CKI1, DEG3, AT1G17540, AT1G52200,
IRX3, NS2, AT3G23840, SERPIN1, KCS10, AT2G03955, AT2G02670, AT1G49475, CALS5, SULTR3;2, AT4G27570, AT5G56850, RBOH F, EB1C, AT5G02460, AT4G14020, OTS2, AT4G02920, AT1G78040, AT-P4H-1, ATL8, AT2G40230, AT5G57960, FHY3, AT3G50350,
RALFL8, ATG8B, MIR171c, TMT1, TROL, NIG, AT2G47370, NFS1, FEI1, MGT1, AT5G38035, AT4G22490, AT1G57835, APG5, AT4G05595, AT2G10020, BPA1, AT3G23390, AT5G03900, AT3G06180, AT5G51055, AT5G02980, ABCG34, AT1G02060, SDG35,
AT2G36370, KCS1, AT2G14160, AT5G48900, STP1, AT3G62790, AT5G04920, AT3G01710, ORP4B, LTI65, AT5G46310, AT5G39000, AOX1A, LRX2, AT3G13950, AT3G13940, AT5G57200, EXPA8, AT2G26790, AT5G56590, AT2G15160, PIP, CYCB3;1, AT1G23050, AT1G35745,
OLEO4, AMP1, AT2G11820, AT3G02860, AT2G39445, AT3G60320, AT5G61670, CLS, AT1G34050, AT5G58420, AT3G23370, AT4G11355, XRN4, WRKY75, AT1G62333, AT3G26750, PH1, AT2G17210, AT1G52050, ASL1, AT3G52480, AT5G35756, AT1G65200, AT5G37210, AT1G29840,
AT3G10040, AT2G23755, GXM3, AT3G22142, GBF3, AT1G18990, LBD20, SCAR2, MAF5, MYBL2, AT1G53645, AT5G59490, AT1G18382, AT3G27110, AT2G07580, AT4G08370, AT5G18430, AT3G03776, AT4G22214, AT3G52920, PDE331, AT1G47300, NUDT11, AT4G12115, SDG2,
WRKY70, AT3G18460, PUP4, AT1G32730, AT4G03115, AT1G69030, IQD29, MSL2, PRPL35, AT3G28170, AT4G25020, AT4G31570, AT1G27580, CNGC17, AT3G07300, AT4G10360, AT2G41810, AT4G33500, AT5G49990, FC2, AT1G30250, SQP2, AT1G44740, AT5G26617, AT4G12450,
HXK3, AT2G31370, WOX13, AT5G65180, TRP1, MOS4, FRS6, AT4G22580, CAL, AT1G49350, NAC083, AT5G32072, AT3G42140, AT5G45910, PG1, AT2G12408, Toc90, HTA7, AT3G26050, AT3G24420, PROPEP6, PERK8, P5CS2, AT4G30780, AT2G05500,
AT3G03580, AT4G11000, AT3G45770, SQS2, AT1G57590, MYB5, SKIP1, PYL4, AT5G17560, G3Pp5, MAPR3, AT3G22730, XBAT31, AT5G39230, AT5G46870, HB53, ERG28, AT1G76910, SKdZeta, AT1G13130, AT5G47920, DML2, AT3G07700, ROS4, AT3G06590,
GMI1, SUS3, EMB2763, AT5G05020, PGM, AT3G59510, AT4G09432, RFC3, AT1G63340, AT3G15380, TCP8, MVD1, FLA11, ALDH6B2, AT3G29785, AT5G52415, LACS3, SS3, AT2G33010, MYB114, AT1G65710, CYP71B5, AT1G42480, AT2G36560, SCPL34,
AT1G56130, BAT1, AT1G04850, AT2G02170, AT5G53910, PROT2, GR, CYP702A3, AT3G11100, CHR42, scpl41, ERL2, AT5G24313, AT3G25240, HK1, AT5G62440, AT5G14650, IAA14, AT5G64541, AT1G16790, AT4G29650, AT3G42803, MIR838, AT5G11750, AT1G66940,
AT5G28642, AT1G08900, AT4G34400, AT2G37690, AT5G58660, TRX2, HDG8, GTE7, AT2G02023, ABCG11, STOMAGEN, AT4G29950, BBX8, EXPA5, AT3G09550, AT1G67920, AT2G11600, TRM26, ECT5, GRP20, AT1G12650, RL4, AT1G65940, GLIP4, AT5G53340,
AAP6, LSMT-L, AT1G42450, AT5G10390, PHYE, GLX1, AT5G37460, NAC101, TRM30, AT1G76170, AT4G26670, AT3G44170, AT4G10630, AT4G19420, AT3G17640, KCO5, PG2, RHS13, AT3G20920, AT5G03120, AT5G45290, AT1G76770, RTNLB13, AT2G24280, SVP,
AT4G17020, AT1G36060, GH9B18, ADK1, AT3G01430, TI1, APX6, CKL13, UBC28, AT4G31080, AT5G39020, AT3G15920, AT1G70740, UBC4, AT3G54100, AT3G54802, ANL2, AT1G45110, HMGB6, NAGS2, STRS2, GFAT, AT1G65907, CDC48C, AT2G05680,
AT4G29560, ASF1B, AT2G21727, AT1G69910, AT1G04171, AT3G60560, AT1G10090, AT4G05040, HMT-1, AT1G60590, PAP10, QRT3, AT3G11402, CSN5B, AT3G20430, AT5G54530, AT3G07320, AT2G03610, SMC3, AT1G49700, AT3G03060, AT1G67060, AT1G29430, AT3G02290, AT3G03890,
GRF3, AT3G13800, AT1G49260, AT5G15740, AT4G18810, AT4G12410, AT1G52870, AT4G01810, MAN7, AT1G44085, PK1B, ATGA2OX1, CESA2, AT2G39620, AT3G28157, MYB54, PP2-A8, AT5G37795, Cand6, ICU2, AT4G01460, AT4G31510, AGL12, AT3G18180, APT1,
AT4G07415, PUB12, RIP5, AT1G34770, ASPG1, FLN1, AT5G17270, AT2G02870, DES-1-LIKE, AT5G35995, AT3G14840, NRT2.5, LDA, AT1G25500, AT2G45780, AT4G22066, AT5G57100, AT5G61620, ACR9, AT3G05250, KIN11, PUM16, AT5G62460, AT3G42316, MAP18,
AT1G19110, AT4G29250, PIRL7, AT1G66110, CPN20, A/N-InvD, FLR1, AT1G70400, AT5G13070, AT3G23040, AT5G35608, AT4G09830, AT1G01453, FRO1, AT3G57450, AT2G30670, CLPS3, BHLH32, AT2G42390, CYP79C2, AT5G06790, GT72B1, MYB77, AT5G41140, AT5G50910,
HEMG2, ALC, AT2G17860, AT5G27606, HXK1, AT3G26930, AT4G22390, AT1G64583, PSD3, AT4G02410, AT5G11880, SAPX, ABCG15, TED4, AT1G60670, AT2G14793, AT1G22800, AT1G55365, AT3G45755, AT4G32272, AT5G28773, UMAMIT21, APC1, HEME1, AT4G36580,
AT3G17580, AT3G24080, AT2G18900, FOLB3, TRE1, COL5, AT1G13630, mMDH1, AT1G32190, AT5G04480, NRPB8A, MSL9, TADA, AT1G78890, BGLU21, AT5G17390, MGP2, AT5G38460, AT2G36835, GIK, AT4G34975, GK-1, TH8, AT3G62350, AT2G47830,
AT5G17140, AT5G67150, SRO1, AT4G35270, AT5G23850, AT1G76800, AT4G24410, AT3G20820, MIR167d, APL3, bHLH071, CIPK26, EXO70F1, AT2G43850, CAM2, AT1G16210, AT1G78520, CBL1, CIA2, PAD1, AT4G17440, AT5G40510, OFP15, AT5G01300, SGR9,
CML38, AT1G62301, AT3G18360, CLE11, AT3G60090, TIP, AT4G02840, CP12-2, CID10, CID5, AT3G18150, AT5G66250, RL6, AT2G25565, UBC22, AT1G32172, MPK3, ARR6, STS, RSH4, AT1G62835, TASIR-ARF, AT2G44600, AT3G42970, ABCB27,
AT4G22265, EM1, ARA12, AT1G61900, AT1G50410, AT1G66210, XYL1, AT3G21790, AT1G73600, AT2G12970, RAB18, SHM4, AT1G12960, ASN2, EXO70B2, TTL2, TRY, AT5G66820, XCT, AT2G46375, GH9A1, AT4G18425, AT1G23780, WAT1, AT5G28996,
AT5G28655, NUDT4, AT4G06700, MET1, AT1G11175, GLR3.4, AT3G19680, HA3, UMAMIT31, AT5G63630, AT1G35340, AT3G27180, AT2G42900, CW9, AT2G19230, AT3G18291, AT2G32880, AT5G45630, TPPD, AT2G10970, AT4G30330, CSLB04, FUS9, GATA5, GT13,
AT3G50130, AT1G27530, AT5G40605, AT4G03480, AT1G66000, AT4G36150, CIPK21, AT4G08510, AT1G62975, AT2G33280, ROPGEF1, GPP1, AT4G14780, AT1G70130, AT1G65070, AT5G39850, CB5-B, DEG10, AT2G13115, AT2G28710, PDCB5, AT5G16090, OCT2, AT1G80400, CKX7,
MEI1, ABCB22, AT2G10000, SAMC1, AT3G22080, C4H, AT4G30470, AT5G33382, AT4G02300, HAT22, IMK2, MBP1, AT3G18210, Mfl1, UMAMIT35, AT1G14240, AT5G41120, AT2G34985, ARFB1A, PRX52, AT3G13898, AT5G65910, GAMT1, SKP1, AT3G55960,
AT2G14460, RECQ4B, ST2B, BRG1, RCN1, CYP81F2, AT2G39790, AT1G49832, ROPGEF6, PMEPCRA, WRKY24, AT5G53100, NPSN12, AT5G62720, CYP715A1, AT2G26695, AT4G08895, HRS1, AT1G52905, AT3G02280, HCF153, SCL5, WNK2, AT1G64250, AT5G65650,
CIPK12, AT3G23450, GA20OX1, PRT1, ATCSA-1, AT2G25910, AT4G01897, AT4G23760, AT3G16350, RLP1, ORP1D, ROXY1, KUF1, CSD2, AT2G45695, AT1G61610, AT4G34560, AT4G04880, AT5G33270, ACD11, CW14, FRO4, Tic32-IVa, NOA1, AT1G77780,
AT5G45715, AT1G16650, AT1G67626, ROH1, AT4G01200, AT5G08250, LCR69, AT1G62190, AT4G19645, AT4G19820, AT5G23760, SIGF, MYB3R-4, AT3G42390, AT5G47900, AT2G36290, BME3, AT5G16960, AT5G14920, AT2G47740, AT3G32043, AT3G42800, AT4G02010, AT2G23148, RDR2,
ALE2, AT1G17450, AT2G38890, AT5G49600, CLL2, JAZ6, CuAO1, AT5G52760, EMB2271, TTN7, HAT14, SK13, IBS1, AT3G04320, IDL5, AT5G59740, AT5G66607, LZF1, AT3G03240, AT4G35070, NF-YA6, AT1G32280, AT3G44390, CENP-C, PRPS20,
AT-HSFA7B, PIP1;5, AT4G13220, GTE8, AT4G02850, AT5G45210, AT3G06770, LCR5, AT3G52070, AT5G40630, MYB110, AT5G19221, SKP2B, AT3G09200, AT3G51660, AT1G36150, VHA-A3, IRT1, COBL10, AT4G17483, AT1G48280, AT2G27229, AT3G28400, AT4G01280, AT4G14385,
AGP22, AT3G41979, SK3, AT1G24530, AT3G10282, GSTU18, AT5G42860, AT3G21100, AT1G16025, AT1G21540, MIR863, AT5G44300, AT4G30990, TRN1, AT5G44565, FC1, AT2G14878, GH9B15, AT1G22980, AT3G30705, AT1G48780, NDL1, AT1G48100, AT1G12630, AT1G47900,
PSBY, AT3G49900, AT1G09750, CCB4, AT2G04220, AT5G26090, AT4G16650, AT5G40020, AT4G36000, PUB26, OZF2, AGL46, AT1G50220, CPZ, NAP7, CCB3, RWP1, RABA6a, AT5G37920, AT4G30010, AT3G47410, KCS15, AT4G13600, AT2G28310, AT5G39471,
AT4G14805, AT1G70380, AT3G29037, AT1G13200, MYB79, GEK1, AT3G25880, AT2G24615, AT1G63720, AT4G05540, SLY2, MES6, AT4G21630, AT4G27020, AT1G77660, HCF107, TBL20, AT5G37870, AT1G07680, AT4G08692, FAB1D, AT1G47946, NCED2, MYC3, AT4G08530,
AT2G40120, RGL1, ADT6, AT3G03080, AT5G43440, AT3G25700, AT2G33630, AT2G37800, UGD2, AT2G39650, CYTC6A, PME5, AT1G06100, AT4G14290, AT4G27700, HB-2, AT5G59600, AT4G27930, HB21, UMAMIT19, PSY1R, CSTF77, AT2G04622, NFU5, AT5G35800,
AT4G34140, AT1G26976, AT4G02489, AT4G16765, DCI1, AT5G13890, SCE1, CINV2, PPR2, MYB305, AT1G62120, AT4G28020, AT1G53070, AT2G28755, AT3G21490, ET2, ATPMEPCRD, SFR2, AT2G37600, RALFL6, AT4G18970, AT2G15025, YUC7, AT1G49450, MAPKKK5,
CLE45, AT3G02510, WRKY72, AT5G46270, AT4G13840, AT3G53190, AT2G19410, HSFA6A, AT2G07160, ORP4C, MIPS1, DRP3A, AT5G16360, AT4G30790, AT1G26620, CYP705A21, AT5G47060, AT5G11940, AT1G47980, AT3G22470, AT3G27330, AT1G67910, AT4G15980, VIP3, AT3G50570,
AT3G12430, AT4G26542, AT2G06920, AT1G65920, PIRL2, VPS11, AT4G29780, PIN7, CYP711A1, AT1G33230, CCD7, AT4G16240, FD, CYP81D8, AT5G07685, MS1, AT1G65830, GSO2, AT5G27800, CLE9, UBQ10, CUL4, NIK1, AT1G04470, AT1G48060,
AT1G10750, AT4G18335, AT4G10520, AT1G61790, AT1G30580, PWD, AT2G31018, SK19, AT5G03820, AT5G02021, AT3G45670, ILL1, AT2G37435, RABG1, AT2G39865, AT1G16489, AT5G27990, AT1G53060, MIR823, AT5G57210, AT3G23650, EGY1, AT1G14120, AT3G13226, SUR1,
BEL10, AT4G07430, AT3G45050, EP1, AT5G63940, SNRK2.10, AT1G19390, AT5G50335, EDA1, PUM14, AT5G62865, Rap2.6L, AT3G05770, LPA66, AT3G01360, sks8, AT1G68526, SSR16, MUG7, FLA20, CYCD7;1, AT3G52870, AT5G37200, AT1G47497, TCP1,
OBP1, AT1G57660, bZIP48, AT4G16220, AT4G30460, AT5G10160, TRM34, AT1G68490, AT5G10760, LAC8, AT1G02660, AT3G29156, AT1G14345, PRS3, AT5G28637, AT4G21605, AT3G60318, AT4G35750, HEXO3, SDH2-2, AT3G30750, AT4G16475, PnsB3, AT3G11600, AT1G54200,
AT4G04630, AT3G55780, ENODL16, GDU3, AT3G07230, AT2G35945, SAP18, AT5G40620, PUP19, AT5G37760, DOF4.7, VEL1, AT3G07340, AT3G23310, GALT1, AT5G28235, INT2, AT1G04570, AT2G43880, AT1G12460, GATA6, ABF1, AT1G30280, TRM27, MEE62,
AT5G51580, AT2G18090, AT3G27290, ASP4, AT5G56960, KCO6, AT4G00955, AT1G06360, AT2G18193, GUS2, AT2G25430, NCED4, AT4G17100, AT1G68930, NF-YB5, MYB7, AT2G43090, AT1G32680, SRS5, BGLU47, AT2G04190, GATL3, AT3G55646, MLO15, scpl23,
QUA3, TPLATE, AT3G15810, APRR2, AT4G03820, AT2G45670, ckl8, AT2G45135, AT1G48650, AT3G60810, AT1G59550, AT1G44414, AT2G20100, AT4G27270, AT4G13790, AT1G15490, AT5G10525, AT4G19740, CSY5, AT2G07789, MKK9, AT1G68630, AT3G55605, CSLC12, AT1G34590,
AT1G50970, SPDS2, SRS6, SQD1, NHL25, AT5G22200, AT4G00580, CSN6A, ABR1, AT1G44125, AT2G14710, MPK17, XTH7, AT5G18940, AT1G30130, bZIP44, AT2G31432, AT1G16500, AT5G27010, AT4G21500, CRT1, CER3, AT5G06660, AT3G53040, AT5G08139,
XYL4, SULTR3;1, AT2G16110, AL6, HEC2, AT2G07550, AT1G08165, AT5G57710, AT1G43502, AT4G28770, AT5G41920, AT3G28370, AT5G03590, ABCG4, AT3G24000, AT5G25230, MIR398b, AT1G56230, ENODL20, RUP2, AT2G14280, QKY, AT5G25930, AT4G08134, ABCI8,
AT3G44610, CBP60G, AT5G55980, MTPB1, AT3G47490, DAG1, RBP1, AT1G34575, RHS12, AT1G66450, AT4G18850, HCD1, AT2G21440, TPPC, AT4G10050, EXPA10, MSI1, AT5G25280, AT5G28897, AT4G30310, SNOR77, AT1G55550, CAT6, AATP1, AT1G65486,
AT1G52840, AT3G26580, AT5G58150, AT5G62730, HMG1, AT1G20910, AT1G33440, AT2G20080, CTL2, AT3G58250, AT5G66550, AT4G11310, AT4G32670, AT1G05562, AT2G17020, AT4G16146, BOB1, CPSF30, PEX3-1, MTK, PDIL1-2, AT4G40070, COR413-PM2, GDH1, MSS1,
POLA2, RS2Z33, MIR390a, HCF136, AT3G48235, AT1G72410, AT5G59540, AT1G50470, AT5G37940, LCR37, AT4G17350, AT2G04930, LNG1, TPD1, AT4G35130, AT5G39910, AT4G28450, PID2, AT3G50200, AT2G14115, AT4G08145, PIN6, HDG12, GRP4, AT1G10110,
AT3G15710, MEF8S, IBM1, 5PTASE11, AT1G30800, AT1G68660, AT1G15680, AT2G46787, AT3G39230, FUT6, MAG2, AT5G34780, AT5G56865, NUC, AT5G45280, AT5G05965, SGB1, MBD7, AT5G15610, RBK2, LCAT3, AT1G42816, AT2G14860, AT1G12244, HCA2,
AT2G44930, UPS5, CIPK18, MGT10, AT5G65100, AT1G75510, CIP7, AT1G13500, CGLD27, UMAMIT13, AT4G36960, AT5G61610, AT1G10120, DIR6, AT4G22370, FLA18, AT3G53470, AT5G22820, AT3G33055, MIR171b, AT3G16851, AT2G29660, AT5G10890, AT1G79130, AT5G11830,
AT4G36245, CPK18, AT1G02890, AT3G28005, AT2G02440, AT3G50170, AT3G13560, UBQ9, TIR1, ROXY2, AT5G51740, AT1G28447, AT5G12910, AT3G25795, IDD14, AT2G18490, AT3G19430, AT5G35950, OEP37, CP29, AT2G29030, EMB2753, AT1G13460, AT1G12665, AT3G60450,
HBP5, NIP4;1, OPT8, AT5G56370, AT1G02210, AT5G19095, AT5G28040, AT4G29000, FRU, AT3G11160, DML3, AT4G01920, XIK, LAC12, PUR2, CCoAOMT1, AT5G35960, AT1G26762, CR88, AT1G34530, AT5G15880, AT5G10310, QWRF8, AT5G38750, AT5G10980,
SDN1, AT2G42835, AT1G12570, AT3G28440, AT3G58450, AT4G33960, PGL4, AT5G44820, AT5G23690, AT2G24330, AT4G12432, AT5G43822, AT2G18876, MIA40, AT5G03660, HOG1, AT1G59790, AT2G37470, PDLP6, BGLU15, AT1G49740, bZIP5, AT1G74457, BXL1, AT5G17680,
AT4G08347, AT1G70581, AT1G69130, AT1G23970, ABCG32, AT4G18180, MORF4, AT2G41330, KCS13, AT1G78310, AT3G15700, SCPL51, AT5G37690, AT5G61835, UVR8, AT1G61080, GALS3, APR3, AT3G51370, PLA-I{beta]2, AT5G03377, AT2G14500, AKR4C10, AT1G72210, AT3G42200,
AT3G44400, AT1G50450, AT1G67238, AT1G53430, AT1G43860, AT2G17810, AT3G48344, RHD4, AT5G45730, AT4G11175, AT4G18400, AT1G67105, AT5G24990, AT5G43175, AT1G05330, AT1G32385, AT2G23270, AT5G34852, AT4G26055, FAF2, PHT1;3, AT5G64250, BXL2, AT3G30510, AT5G28776,
AT2G28390, AT2G02190, AT2G43210, TMK1, AT2G28401, AT5G33175, AT3G14205, AT4G31250, AT2G20560, AT5G02170, AT3G62840, AT4G30540, MED10A, KUP6, NAM, AT4G13245, AT5G53880, CCB1, AT5G40190, AT1G51570, AT5G25340, AT3G29618, AT3G12940, TAC1, AT2G30320,
AT1G08985, AT3G49960, AT5G45640, PUB39, KASI, AT2G41170, AT1G01980, AT1G17345, JAG, AT2G28510, AT1G10020, AT2G37020, CRF3, IGMT4, AT1G33260, AT3G11590, AT4G10270, ARC5, AT2G24960, AT2G43030, AT1G78915, AT3G43540, SGR5, AT5G62550, AT1G32120

Transcription factor: MYB73 (AT4G37260)
